Organism: Homo sapiens
Source: Harmonizome dataset CCLE Cell Line Gene Expression Profiles
Set type: cell line
Association: gene-cell line associations by differential expression of gene across cell lines
Measurement: gene expression by microarray

High expression (711):
ZBTB16, TTLL2, B4GALT6, CLEC4A, GPR174, RCBTB2, ATP2A3, PCNX4, DNAJB7, RHOH, NUCLEOLIN, EWSR1, TIA1, ZNF44, DDX42, USP20, SEPTIN6, CCR9, RBMX, ETV5, LIG4, ITM2A, SCN7A, TRAT1, AQP4-AS1,
PTGDR2, ZNF461, ZNF154, RGL4, TNRC6C, IKZF2, SASH3, SH2D1A, DDX5, ARHGAP19-SLIT1, MTF2, PTPRC, ARID1A, TBCD, KMT2A, STAT5A, RUNX1-IT1, OBI1, PRP4K, TRAV22, TESPA1, PDE7A, CDK5RAP3, TRAV12-3, CYMP,
ANKRD26, NKTR, ZNF678, JARID2, SRSF2, TAS2R14, ZNF257, SRSF1, STK11IP, SUMO4, VANGL1, HELZ, SEMA4D, TSPAN7, MSR1, ABHD17B, PAFAH1B1, PUM2, ALDH1A2, TMC8, GIMAP7, SMIM24, KRT84, CKLF, C20orf203,
PBRM1, RHOU, NTNG2, MPP1, BRIP1, RTF1, DHX15, FMO6P, ZNF93, DCAF7, UMOD, ITGA4, LRRC70, CARINH, ZNF548, PTBP2, LOC100506124, CASC15, TLK2, GZMA, TRDC, NOTCH1, CD7, INTS2, CSRNP2,
ZNF793, SLC25A42, GALNT2, SOAT2, RHEX, COG1, PTEN, SYNRG, ZNF136, CAPN11, UBASH3A, FRYL, LOC283693, ZNF354C, NFATC3, C2orf80, DGKA, RAB37, GIMAP2, CD1A, IQGAP2, ARHGEF6, MBNL1, ZNF738, DNA2,
UNC13D, CASD1, SIN3A, PAG1, XYLT1, USP6, ADGRF3, BPTF, MYO1H, CTCF, PLCH1, IGHV3-9, ZNF519, ZNF418, CEP95, NLRC3, RMI1, HNRNPM, GNA15, ZBED4, TSEN54, POLG2, NEK7, SLC4A8, IL4,
TBC1D10C, ZNF577, SUGP2, AMY2B, CCNT2, STRADA, PLCG1, TRA2B, CASP2, NBEAL2, PRPF38B, PIKFYVE, GVINP1, YTHDC1, SLA2, SLC7A6, CYTH1, MIR646HG, GP5, HNRNPA3, ZNF549, ZNF445, SENP7, SHQ1, CTDSPL2,
PROZ, KLRB1, DDX3X, IPO11, SEC24B-AS1, XPNPEP2, SVOPL, LOC100505878, PARG, ZNF493, FIRRM, SMARCAD1, FBXO38, FLT1, CCSAP, MTNAP1, LHFPL1, N4BP2, OR8G1, CCSER2, CNOT6, PRPF39, ACTG1, TIGD4, LOC100507600,
SHPRH, BCL11B, ADA2, LOC100130872, SH2D3C, ZNF423, GRAP2, TCF7, ADA, RBM14, HNRNPF, PSME3IP1, NAP1L3, NME9, CREB1, ZNF671, CD5, CD247, METTL14, HP1BP3, TRA2A, ST18, ARID1B, LOC100506844, TRIM66,
RAD54L2, DENND2D, KIF11, TRAV13-2, TRAV8-6, CD1B, CD1E, TMIGD2, RB1, ZZEF1, ICAM2, GLYATL2, SELL, SYNCRIP, PMCH, PELI2, ZKSCAN7, CD3E, KLHL3, LRRC37B, CDK6, SRPK2, ADAM1A, RECQL5, UMODL1,
SLTM, ADGRG7, BRCA2, E2F3, PDPR, ATP6AP1L, TRAV24, LPAR6, SREK1, CMTM2, KRT1, PRR9, ZAP70, TUT4, FNBP4, P2RY12, NASP, CHRNA9, RNASE6, RNASEH2B, NHERF1, POLE, CLEC3A, ZNF510, RNF38,
ZNF506, CD3D, SETX, HNRNPR, ZFX, SCAF4, AGBL2, ATG2B, CLDN5, TSNAXIP1, FAM90A1, LCK, ICOS, ZNF491, TMEM174, KCNK17, TENT2, ANKRD17, MFSD8, OR2C1, PRG4, CHRNA5, GIMAP1, TSIX, ZNF682,
DEF6, SLC32A1, PPP2CA, ZBTB49, SGO2, UHRF2, UBE2N, FAR1, HPGDS, LOC100130503, KDM6A, SAFB, ZNF681, CMAHP, TRBC2, ANKHD1, SLC25A20, SRRM1, LEF1, ZNF585B, PSD4, EPPIN, LAX1, GNLY, ATXN7,
ZP1, LOC100128288, E2F2, ZNF292, ADCYAP1, PNLDC1, MAX, RAP1GAP2, SH3TC1, ASB14, APOL3, SMARCC1, ZNF287, SELP, ZNF202, ZNF253, FSIP1, LOC440117, FAM66C, HNRNPA2B1, CD34, NOP53, HNRNPA3P1, HCFC1, INSL3,
NARF, CEP135, ARID4B, SLC18A2, ATAD2B, RBM6, IGHV1-2, LCT, PRIMPOL, SRSF5, ZBTB14, KLF12, TOX, SUPT20H, SETD1B, HEMGN, IGHV1-69, SIGLECL1, SLIT1, GTF3C5, CNBD1, CPA3, ROCK1, WDHD1, TRAPPC8,
NAP1L4, SREK1IP1, BTN1A1, SLC24A1, LOC100506083, VN1R1, ALYREF, LOC283194, RFX7, JAK3, RBBP4, ZSCAN4, KHDRBS1, MED12L, PRKCQ, TAF1, CHD1, DNMT3A, LOC100128751, CLK1, NSD2, RFC1, TOGARAM2, RFWD3, H2AZ2,
LINC00174, APOBEC4, BHLHE23, CNOT2, LINC00528, DGLUCY, ZNF611, PKD2L2, CD8B, MAP3K3, BOD1L1, PDS5A, NCOA5, ERCC6L2, SMC2, TAS2R41, CCDC15, PPP1R1C, ZNF91, PADI4, RPA1, TBCEL, HDAC4, TREML1, OGN,
LAMP3, XXYLT1, SRSF3, SCN11A, RANBP2, CASP8AP2, GPR101, CARHSP1, ZKSCAN8, NEURL4, CAPN14, ZNF135, MATR3, CTC1, SIRPG, PIAS1, DYRK1A, LTB, MKI67, GALNT6, TBC1D31, SLA, RNF213, TFAP2E, KANSL1,
VRK1, DPEP2, ICE2, KLLN, TMEM94, CELF5, ARIH1, ATP6V0A4, ELMO1, NLRC5, CHI3L2, ZNF644, TFDP2, LARP4B, IRF1, ACSL6, RTL6, CENPU, HNRNPH3, TAS2R4, ACTR2, HSF2, TTF1, LST1, PHF3,
SETD2, CAPRIN1, EXOG, ZNF184, ERVFRD-1, ATAD5, ATP2A1, PAPOLG, TRIP12, NIN, CD28, HNRNPDL, ZNF767P, LOC100506606, ZNF599, SRSF4, XRCC2, ARMC12, CD96, TAS2R5, CELF6, PAXBP1, ZNF700, KRTAP4-3, LCOR,
PANX3, CEP85L, ZNF683, ZNF18, CXorf65, THRAP3, PATZ1, PLCXD2, BAHCC1, PIK3C2B, ZNF197, LOC100128361, MSL2, AKNA, ERG, ZNF43, FAM124B, SEPTIN1, ACAP1, GNL1, C8orf44, AGAP2, CD1C, MED13, MAP3K7,
LZTFL1, ZNF14, PECAM1, ZIK1, ZNF439, PSD2, TRAF3IP2, SNRK, WNK1, EIF4EBP2, POLQ, IL40, CNOT8, PCNX1, ZNF708, TREML2, ZNF430, SLC7A3, NCBP3, ITK, OSGEP, ZNF100, LRP2BP, JPT1, DNAAF3,
ZBTB1, RNPC3, GPR171, USP47, CFAP20, ANKRD19P, MYH11, ATP6V1G2, IL2RG, CD6, EP400, ARPP21, OMG, WDR48, WFDC11, DNTT, GIMAP6, NHLRC3, ATP2B4, CD3G, CCR5, RPAIN, CGGBP1, AOAH, VPS39,
CASP3, CEP192, ACSBG1, ZNF831, MBP, BLM, ZNF33A, PVRIG, SMG1, KANSL3, CCDC66, VPREB1, GABPB1-IT1, ETV6, PSTPIP1, VCF1, DAZL, CARMIL2, LDLRAD4, MARCHF7, ZNF326, SIGLEC17P, PRMT7, C21orf58, CD47,
INPP5K, MGC16142, MSANTD2, SF3B1, DDX50, CTSW, YPEL1, NREP, IFNB1, C19orf18, SFPQ, PSMA3-AS1, PCLAF, GUSBP5, HNRNPH1, CAND1, LATS1, CDCA7, TSTD2, NDST2, KCTD18, KNTC1, RETN, CHD8, CCL25,
MROH8, SPNS3, MBTD1, SON, IL18RAP, CHST12, CHST11, SLC25A5-AS1, LOC729296, RNF166, ZMAT1, CRYGS, LCP1, RSRP1, KPNA5, PIK3R1, TCF20, RAB8B, HNRNPA0, CD2, C1QTNF9, TTTY11, GPR84, XIST, KDM2B,
ZNF610, WDR7, WAPL, CD300A, ANP32A, SMARCA5, POU4F1, KRT73, MACROH2A1, USP44, PCM1, CDKN2D, ZMYM2, CR2, MDN1, PPM1A, CD244, EVL, LOC100505920, ARID2, C6orf163, LY6H, SASS6, ANKRD49, PAFAH2,
ELP5, LGALS9, TRRAP, AMPD3, NAA40, TAS2R38, ZNF134, B3GNT2, DENND1B, ABHD18, ARHGAP30, RBM25, TOPORS, BTN3A2, CPSF6, ZNF273, INPP4A, LBR, XRCC5, NFE2, GPR65, ZRANB3, SLC38A12, CYBC1, HORMAD2,
KDM5A, OR2S2, TNRC6B, LINC00687, BRPF1, LY6G5B, WDR64, GGA3, CELF2, RBM15, MCM10

Low expression (286):
NANS DYNLT1 NIBAN2 STAG2 SPRYD3 C17orf58 GRPEL2 DYDC2 RFPL1S SLC39A1 ANTKMT JUNB PREPL TMEM120A MYH6 C11orf24 PLOD1 SERTAD1 PRDX4 ACSS2 DVL1 ANKRD9 AKT1S1 SMIM15 SLC37A4
CYP51A1 TMEM63B MYDGF AACS PEA15 PLPPR2 VPS37C MAP3K6 CNIH4 ACER3 GNS TPI1 VEGFA GJD4 MXI1 NME3 UEVLD EIF6 CLPB PDXK SALL1 PIGF ECI1 SEMA3D LGALS2
PLOD3 ABCB9 GGA2 CD63 C1GALT1C1 TBK1 GNPNAT1 TRIP10 HEATR5A TSPO GORASP1 PDLIM2 TMEM214 NECAB3 CLCC1 RIPK2 C11orf42 SNX8 MAFG EPN2 MCFD2 AMMECR1 ASL COMMD5 CRIPT
BMPR2 GNA11 GLRX2 ZCCHC14 LINC00113 FCHO2 PEBP1 LOC81691 DNAJC28 FSCN2 SLC52A2 ADI1 CFAP45 FZD5 SBNO2 AP1S1 PPM1J NR2F6 ETFA SPATA2L TOB1 ZDHHC9 PPP1R16A LOC100506489 PDGFRB
TMED9 ACOT9 SLC31A1 ZFTRAF1 PELI3 C8orf82 PTS GRINA TTC23L MGC27382 CCDC110 MUSK AGAP3 BRI3 TMPRSS5 SOCS5 APMAP DSTYK FNDC3B FAIM LOC100505912 GRN DECR2 KANK2 KHNYN
SMIM2-AS1 IKZF4 SLC35B3 AGPAT3 PLXNA1 SAMHD1 CCDC126 AP1S3 REXO2 SLC2A4RG SELENON ATRAID SLC41A1 IMPACT KRT6C CCDC8 NENF SGMS1 ATG9A CPNE3 KIF1C POLE4 DUSP3 MORN2 EVI5
ERI2 XBP1 SQSTM1 ADH1A MSH2 SIGMAR1 TRAF3 LEPROT PLEKHN1 ZNF205 NLN PGAP6 EIF4EBP1 PIP4K2C APLN KLHL2 KREMEN1 CYB5R1 PSMB5 HCFC1R1 WNT11 GNB2 LOC100130987 LINC00301 AP2B1
MTERF2 TMEM147 TMEM141 TBC1D17 RBP2 PPT1 PICK1 STX3 PSEN2 NSMF SWAP70 UBE2C DLGAP4 PIGT HEMK2 NTAN1 PCDHB18P STX19 UGGT2 PDIA6 ADCK5 LHX1 TUBA1C APOL4 EGLN1
ABHD12 IMP4 UAP1 FAM50A TMEM117 B4GALT1 C15orf32 CD151 METRN TIPARP HOOK2 CISD3 NFIC TSPAN17 CNOT12 LINC00475 INF2 CHPF LRRC49 HSPA5 SPRYD7 CTSA LOC730098 SNX25 ACSL1
VPS37B SLC35C1 EMP2 PLXNB2 MTMR11 LITAF LRRTM1 ADAM9 CRYBA2 NT5DC3 SLC39A14 PPIB SFRP2 SYVN1 PCK2 ARHGAP18 STPG1 CRYBB2 SSC5D FOXC1 CYP4F11 OS9 LRRC4B LOC375196 ADAM32
TPCN1 SLC17A5 SRC SIX5 RIOX2 RRAS TMEM14C IRAK1 SDF4 SRPRB SPATA20 NEK3 TIRAP EMC7 FKBP2 WDR13 EHD4 GCNT7 GPT2 HAGHL CTH GIPC1 CDIPT TRIB3 MAP3K13
ZSCAN9 LGMN PHLDB1 SKI PYCR1 MYO1C BAIAP2L2 ST7 NIT2 PGF GUCY1A2

Gene list: MOLT13
Human T cell leukemia cell line; established from the bone marrow of a 2-year-old girl with T-ALL (T cell acute lymphoblastic leukemia, FAB L2) at relapse in 1983. (BRENDA Tissue and Enzyme Source Ontology, BTO_0004171)
